Organism: Macaca mulatta
Source: Gene Ontology annotations
Aspect: molecular function
Evidence codes: IEA electronic annotation

Genes annotated directly (2):
- BEST2 (bestrophin 2): enables, IEA
- ZACN (zinc activated ion channel): enables, IEA

Further genes annotated to more specific terms (120):
A0A1D5QXE5, ABCC9, ANO1, ANO10, ANO6, ASIC1, ASIC2, ASIC3, ASIC4, ASIC5, BNIP1, CALHM1, CATSPER1, CATSPER2, CATSPER4, CCDC51, CHRNA1, CHRNA10, CHRNA2, CHRNA3, CHRNA4, CHRNA5, CHRNA6, CHRNA7, CHRNA9,
CHRNB1, CHRNB2, CHRNB3, CHRNB4, CHRND, CHRNE, CHRNG, CNGA1, CNGA2, CNGA3, CNGA4, CNGB3, GRIK1, GRIK2, GRIK3, GRIK4, GRIK5, GRIN1, GRIN2A, GRIN2B, GRIN2D, HCN1, HCN2, HCN4, HTR3A,
HTR3B, HTR3C, HTR3E, ITPR1, ITPR2, ITPR3, KCNH2, KCNH3, KCNH6, KCNH7, KCNJ1, KCNJ10, KCNJ11, KCNJ12, KCNJ13, KCNJ14, KCNJ15, KCNJ16, KCNJ2, KCNJ3, KCNJ4, KCNJ5, KCNJ6, KCNJ8, KCNJ9,
KCNK1, KCNK18, KCNMA1, KCNMB1, KCNMB2, KCNMB3, KCNMB4, KCNN1, KCNN2, KCNN3, KCNN4, KCNT1, KCNT2, LOC719678, MCOLN1, MCOLN2, MCOLN3, MRPS6, P2RX1, P2RX2, P2RX3, P2RX4, P2RX5, P2RX6, P2RX7,
PKD2, PKD2L1, RYR1, RYR2, RYR3, SCNN1A, SCNN1B, SCNN1D, SCNN1G, TMEM63A, TMEM63B, TMEM63C, TPCN1, TPCN2, TRPA1, TRPM2, TRPM4, TRPM5, TRPM8, ZNF319

GO term: ligand-gated monoatomic cation channel activity
Enables the transmembrane transfer of an inorganic cation by a channel that opens when a specific ligand has been bound by the channel complex or one of its constituent parts.
Identifier: GO:0099094
Parent terms: is a monoatomic cation channel activity; is a ligand-gated monoatomic ion channel activity
Child terms with annotated genes: extracellularly ATP-gated monoatomic cation channel activity (7); intracellularly cyclic nucleotide-activated monoatomic cation channel activity (9); calcium-activated cation channel activity (23); intracellular sodium-activated potassium channel activity (2); inward rectifier potassium channel activity (25); ligand-gated sodium channel activity (17); acetylcholine-gated monoatomic cation-selective channel activity (17); serotonin-gated monoatomic cation channel activity (5); mitochondrial ATP-gated potassium channel activity (1); chloride-activated potassium channel activity (1); intracellularly phosphatidylinositol-3,5-bisphosphate-gated monatomic cation channel activity (3); ligand-gated calcium channel activity (24)
